Disease: Char syndrome
Species: Drosophila melanogaster
Database: Alliance of Genome Resources disease annotations
Description: A patent ductus arteriosus with facial dysmorphism and abnormal fifth digits.
Identifier: DOID:0060563
Synonyms: CHAR; Patent Ductus Arteriosus With Facial Dysmorphism And Abnormal Fifth Digits
Parent terms: is a patent ductus arteriosus; is a syndrome; is a Multiple Abnormalities
Evidence codes: IEA electronic annotation

Associated genes (1):
- TfAP-2 (Transcription factor AP-2): implicated via orthology, IEA based on TFAP2B (Hsa), Tfap2b (Mmu)
